histone H3 acetyltransferase activity
Aspergillus nidulans FGSC A4, Gene Ontology annotations

Catalysis of the reaction: acetyl-CoA + histone H3 = CoA + acetyl-histone H3.

Identifier: GO:0010484
Synonyms: H3 histone acetylase activity; H3 histone acetyltransferase activity
Parent terms: is a histone acetyltransferase activity
Child terms with annotated genes: histone H3K56 acetyltransferase activity (1); histone H3K14 acetyltransferase activity (1); histone H3K9 acetyltransferase activity (1); histone H3K18 acetyltransferase activity (1)
Aspect: molecular function
Evidence codes: IBA biological aspect of ancestor; IEA electronic annotation

Genes annotated directly (3):
- ANIA_01416 (putative beta-N-acetylglucosaminidase): enables, IBA
- ANIA_08807 (H3 histone acetyltransferase RTT109): enables, IEA
- gcnE (histone acetyltransferase GCN5): enables, IBA; IEA
